Organism: Homo sapiens
Source: Enrichr library Rummagene kinases
Set type: gene sets mined from supplementary tables of open-access papers
Resource: https://rummagene.com/

Genes (15):
- CACNA2D3 (calcium voltage-gated channel auxiliary subunit alpha2delta 3)
- CCDC172 (coiled-coil domain containing 172)
- FBXL12 (F-box and leucine rich repeat protein 12)
- FLNB (filamin B)
- ISY1 (ISY1 spliceosome associated protein)
- ISY1-RAB43 (ISY1-RAB43 readthrough)
- LPGAT1 (lysophosphatidylglycerol acyltransferase 1)
- MST1R (macrophage stimulating 1 receptor)
- MYORG (myogenesis regulating glycosidase)
- NXN (nucleoredoxin)
- PAX7 (paired box 7)
- PKNOX1 (PBX/knotted 1 homeobox 1)
- PLAU (plasminogen activator, urokinase)
- UNCX (UNC homeobox)
- WNT3 (Wnt family member 3)

Set: PMC6307807-JCMM-23-670-s002.xlsx-A - 5mC Change GCC-CpG Illumina Symbol 3 GUCY2C
Study: PMC6307807
